Gene set: VCAP
Species: Homo sapiens
Database: Harmonizome dataset CCLE Cell Line Gene Expression Profiles
Description: Human prostate cancer cell line. (BRENDA Tissue and Enzyme Source Ontology, BTO_0003215)
Set type: cell line
Association: gene-cell line associations by differential expression of gene across cell lines
Measurement: gene expression by microarray

High expression (577):
KLK2, PLA2G7, TRPM8, AR, GHRHR, SLC17A4, RFPL2, ZNF615, C19orf48P, ZNF614, YY2, AFF1, BAD, PLA2G4C, CBR4, TDRD1, TGM4, ACP3, ERG, CWH43, SKIC3, RAD23B, STIP1, PWAR5, TM7SF2,
CFAP70, NAXD, SH3RF1, TRMT112, COX8A, ZNF649, ECPAS, SNHG14, MARK2, RAB11A, PIGP, TRPT1, ADAM7, GOSR1, BRD8, MESP1, CDK19, ING1, RTN3, BBS4, AMD1, DHRS7, ANKRD10, PDHB, UBE2E1,
ZNF577, ZNF350, RDH11, NKX3-1, OTUB1, IL17RC, SEC22C, ACSL3, SPON2, ZNF226, SIM2, MALAT1, MEN1, MCCC2, CYP4F8, HAO1, LECT2, ZNF385B, MIR99AHG, ZBTB10, HOXB13, SLC45A3, ST7-AS2, SPINDOC, FBXW11,
HSD17B4, PITPNA, TESK2, GPR137, TRIB1, CLDN8, SLC29A2, KAT5, NAPA, GRPR, ARG2, STEAP2, TPD52, NOXRED1, RAB1B, ZNF664, LTN1, ARHGEF38, AP1S3, CRISP3, NAA40, NPY, KLK3, DEFB132, TMPRSS2,
SLC30A4, FOLH1, LINC00161, MYH13, MYBPC1, RWDD2A, CCNO, ACACA, AKAP9, SMCO4, PLEKHH1, KLK4, PDE9A, PBLD, C5orf47, REXO2, PLPP1, TTC12, FAM174B, C8orf34, ITM2A, PLPP5, INSL6, SCYL1, CARS2,
LIG3, COX18, FKBP2, CDH26, GRIP2, PRAC1, CDH7, SLC44A4, DNAJA4, APOF, HOTTIP, NEAT1, PLA1A, NAAA, MTARC1, B3GAT1-DT, IGSF5, FAM53C, PPFIA2, COLCA1, NDUFS8, TM9SF3, NAALAD2, LOC284578, CBR3-AS1,
MRPL49, RCN2, RAB20, SI, SCARB2, CCDC186, DNAJC4, NAALADL2, WDR24, SCAMP5, CNOT6, ZNHIT2, ASZ1, HOMER2, NEK4, FAM110B, HNRNPA0, KIF22, GPR50, GATD3, MAGEH1, PCNX4, PEX10, OAZ3, TAF15,
ADIRF, MYO6, LOC100507217, IGF1R, FAM187B, RLN1, ATP6V0E2, ZFY, TBL1Y, ZBTB7B, SFTPA2, CCDC83, ARHGAP28, UGT2B15, SUGT1P3, GLYATL1, DNASE2B, LGI1, LOC91450, ARFGEF3, PART1, CHPT1, MYRIP, AGPAT3, HSD17B6,
GUCY1A1, TP53INP1, ZBTB12, OVGP1, YIF1A, LNX1, DOP1B, SON, RASSF3, STARD3NL, DMXL1, MPC2, LMX1A, RPS6KB2, TRIM36, SERPINA7, ARHGAP6, NDRG3, SURF2, PRAC2, FZD4, C1orf116, ESRRA, G3BP2, MAML3,
EID1, MTERF4, ZNF587B, ELP1, RNASEH2C, TMEM134, CXCL11, PATE2, STYK1, CFAP69, TMEFF2, CAPN7, C1orf87, ZNF718, SAC3D1, ZNHIT3, TOLLIP, OAZ2, ZNF233, SARM1, CANT1, CAB39L, GUCA2A, APOD, PELI3,
RACK1, GPRIN2, CCDC125, ANGPTL3, TBCEL, PPP3CA, ATL3, NFU1, SLC39A6, TMEM135, LGALS8-AS1, PMVK, SLC25A33, ANKRD17, CDC25C, ADI1, FRRS1L, GNL3, DOCK7, WNT2, FAM219B, LAMA3, C5orf24, MRPS26, IFNAR1,
ZNF90, RFPL3, SLC30A5, SC5D, SLC60A1, SYNE4, PRKAR2A, NCOA2, TMCO4, AFTPH, TOM1L1, ENOX1, STON1, GNMT, HTR1B, KMT5B, H2AC15, FIBP, SACM1L, GASK1B, RAB14, TP53TG1, BMPR1B, EFCC1, ZNF473CR,
ZNF620, SPOCK3, RERE, ARPIN, NACA2, PEBP1, FOXA1, SLC38A11, FNIP2, TXNDC16, SMPDL3A, TDRP, HPN, TRIM14, RPL22, ZNF814, CRYZL1, SENP6, RPRD1A, ATP2C1, ZBTB16, UQCRB, SCOC, SLC7A2, TAOK1,
STEAP1, PEBP4, IREB2, ZNF180, UNC119B, PTPN3, ARHGEF26, ALB, BMX, ZNF883, PYGO2, NAP1L2, CHD6, NDRG1, SLC25A10, ULK3, ARHGEF7, HOXA11-AS, TMED6, ABCB9, SLAIN2, NETO1, CLGN, ZDHHC21, NUDT16,
HCRT, GATA2, PTGFR, PRDX5, TTR, HOXA13, MAP9, SCMH1, NPY6RP, LTAP1, NUDT19, SECISBP2L, ZNF320, NUMA1, TDP2, NPDC1, KCNJ3, TRIQK, DEGS1, SRSF8, UQCC2, ORC2, SNCB, RBM4, SLC35E1,
AGAP11, ZNF677, PNRC2, DCTN4, BPIFA4P, TANC1, SLC16A10, LPL, NUDT22, NEDD4L, SLC7A13, TXLNGY, KCNH6, MMUT, PRUNE2, FFAR2, PEX11A, CMBL, GLUD1, DZANK1, LOC145837, RCHY1, RGS11, NACA, SCGB1D2,
SLC9A2, PABPC3, OSBPL8, THRB, DPP7, PABPC1L2B, BRD3, LRRC75B, LOC148413, CDK2AP2, SNX1, PIGH, ZNF30, SSX3, FYB2, MAP2K6, CXADR, CASQ1, YTHDF3, RELL2, ZNF776, ACRV1, ZNF829, ZNF146, LRRC63,
DNAH5, ZNF331, ELOVL2, OPRK1, CATSPERT, NDUFV1, CNDP2, FAM234B, CKB, ZNF229, SRC, MGST2, RNF41, ATG2A, POLD2, CCDC159, CDO1, DPY19L2, SPATA20, H3C1, EAF1, UBE2J2, FAAH, ARHGEF26-AS1, ZNF440,
ABHD12, STX19, ZNF542P, MCCC1, RFX6, ASB9, ENOPH1, MRGPRX1, DNASE1, KLRD1, UGT2B4, AFMID, B3GAT1, NUFIP2, GRHL2, ABCC4, SAMD13, KLK15, SNRNP35, MACIR, ARHGAP19-SLIT1, ALOX15, CAMKK2, ATF1, ATOH1,
DYRK1A, PHF20, UBE2K, PIGY, C12orf56, IMP3, BANF1, PEX12, ADRB1, PLAAT3, GCG, SF3B2, PPP4R2, THAP6, USP28, KCNQ3, UTRN, SLC36A1, TMEM68, BTD, CIAO2A, CRISP2, ODAM, ZNF544, LOC285095,
ATXN2, RMST, GC, LIX1, JAGN1, RPS19, RAI2, KIF20A, IFT140, UBE2E2, KALRN, SUMO3, TEFM, NKAIN3, TSFM, DSC1, CACNA1B, ZMYND8, ATPSCKMT, EHF, MAB21L3, EHMT1, CNTN3, MRGPRX3, PARPBP,
WDR88, SPDEF, ZNF835, KCNN2, RDH12, FAM184B, PRKAA1, LOC100505635, SCGN, SLC19A2, LOC339568, PDE3B, RNF14, GJB1, ATP6V1G1, FKBP4, EPN3, JMJD7, LOC100505797, YIPF6, TBC1D9B, EWSR1, MTERF2, ATRX, TCEA3,
DCXR, LSS, WFDC6, HSPA5, TREH, RALGAPA2, CROT, P2RY1, APOH, SMARCE1, ZIC3, USP9Y, MAPK9, CLCN3, TLCD1, CRTAM, ARIH2, CEP104, GALNT11, GDPD1, CAMK1, TTTY14, H1-2, ZNF92, NDUFS1,
SCYL2, KRT2

Low expression (388):
PPP2R2A, ZDHHC7, USP10, BNIP3L, LASP1, FBXL12, NTAN1, CTU2, CHMP1A, RANBP9, POLR3C, TPPP3, STK11IP, NEUROG1, MAP1LC3B, CHST5, SLC38A9, GTF2E2, POLR3GL, CD2BP2, SLC7A5, NFKBIB, MRPL55, C16orf95, EXOC2,
SPG7, B3GNT2, PHAF1, EMC8, SNAP47, C1orf35, IER5, CMC4, GUK1, CWC25, CSNK2A2, CFDP1, TXNRD2, CARS1, PALB2, QSER1, CCDC93, SMC6, TMEM14C, GLI1, TRIM11, NALCN, TSSK1B, NOD1, ARHGEF2,
RNF113A, MYO9B, SESN2, PPP1R18, ANAPC4, ARHGEF1, GLA, KDM1B, PARN, DIS3, SLC35B3, NKAP, EFHD2, NOL7, SPATA33, CEP20, BRD9, PLP2, DCUN1D2, MCUR1, ABCB1, SLC39A11, SLF2, SSR1, WDR44,
NUP153, ARHGEF18, OSBPL9, TNFRSF1A, LOC643733, DPP9, TNFRSF12A, DIO3, NOL8, WDR53, PIBF1, LPCAT4, NT5C, SPRY3, RAB12, BAHD1, CBFB, PROX2, EMX1, USB1, SNRNP48, LIPT1, KLHDC4, GLCE, AGPAT1,
TCF25, PIN1P1, HTR1F, ZMAT3, TRAPPC12, NOL10, PLEKHA2, SLC3A2, EXOC3, SNUPN, STX4, REXO1, LGALS1, CDC16, HEATR4, ZNF580, NRBF2, DTNBP1, CLEC14A, TMEM14B, GUCY1B2, TTC1, MON1B, TRAPPC2L, ISY1,
MCTS1, EDEM2, GALNS, UGP2, LOC100505932, FAM120C, PNPLA6, TMEM107, CSTF2, RIOK1, ZC3H18, MORC2, RNF111, RAP2C, CAP1, PNMA8B, PIP4K2A, CSTPP1, GRIPAP1, RSU1, ANKRD13C-DT, MTHFSD, RNF40, RNF166, IGFALS,
RBM34, TERF2, GANC, SLU7, IBA57, CFAP221, LAMP1, PRODH2, SLC39A13, PIP5K1C, TRIM35, SENP3, TIMP1, AP5Z1, IRF9, AGA, CUBN, NAT1, TAF1C, PLA2G15, IDI2, FABP3, EDC4, PSMB3, CTSC,
DESI2, KRT79, NR2C2AP, ABL2, TBX19, TFIP11, CEP162, NUMBL, AP3B1, HECTD3, DCTN1, HLA-J, CDC37, SNX8, ZCWPW1, NFATC3, CIDEC, OPN3, PPP2R5A, ISM1, TBC1D10B, NAGPA, FGF3, LCAT, PPP4C,
TEKT2, RNF216, INO80E, ZPR1, TAGLN2, FBXO31, C1GALT1, FLNA, TBC1D7, CERK, PEX16, LOC100507507, RFXANK, CNEP1R1, CD1E, TBC1D21, LAIR2, PNLIPRP3, DEF8, SLC9D1, IER3, HBE1, TBL3, IFI27L2, TTC7A,
GFER, HLA-F, TBC1D22A, HPS1, PAK1IP1, GNPTG, KCTD13, B3GNT9, POLR3D, LINC00593, GAL3ST4, NKIRAS2, CARM1, ZNF34, SLC22A13, PDX1, LOC440981, UBE2A, LOC100507670, CENPBD1P, EEF1E1, SEPHS2, LSM11, TXNDC12, COG7,
MAK16, CDIN1, CUL9, ATXN2L, STK10, DERA, PSME3IP1, PIK3CA, SPX, ACSF3, WNK4, CCNYL1, ARHGAP17, EXOC8, PDPR, KHDC1L, MPG, ASGR1, BFAR, CRTC2, TNFAIP6, BIN3, GPR61, TUBGCP3, PHF11,
TIMM29, PLAC1, VTI1A, OTUD5, ADCY7, SP140L, HIF1AN, TAOK2, VPS9D1, FAM30A, IARS1, VAC14, ARF1, LOC100506325, DHX38, NSUN3, UTP4, UBXN1, FARS2, TSKS, NAB1, RAP1GDS1, COX4I1, MEIS2, CSMD1,
IFI35, NHLH1, RNF8, ARL10, CASP6, EXOC1, SPATA2L, HOXB-AS3, HCRTR2, DOK6, RNF181, ELF4, ZFP1, ZBTB3, MMP21, LOC400548, CTDNEP1, PPP4R1L, ASXL2, ARHGEF40, TRIM66, TIPARP, KRABD5, ESYT1, NCOA7,
IKZF4, S1PR2, CIAO2B, SYCE3, RP9P, GORAB, PITPNC1, OR5J2, ATP10D, RIOX1, HERPUD2, CEBPB, LRRC74A, CYB561D1, RBKS, CA3, TBC1D1, LOC143188, DRC9, HLA-A, ZKSCAN2, XRCC4, SLC49A3, NCLN, PKN3,
ZNF622, CCDC22, DNM2, RNPS1, DHX37, MEF2D, PRORP, THPO, BORA, COG4, NDE1, APBA3, CCDC71L, DDB2, TRAF6, DTWD1, RASGEF1C, MELTF, STK40, CFAP43, TSPYL2, ZCCHC17, CHP2, SLC52A2, KARS1,
ACTL7B, AGPAT4, IL6, MAPKAPK2, CACTIN, AFG3L1P, ACBD6, LINC00421, DZIP3, CDK6, WDR36, CCNE1, MSH6
